# Regulation of Protein Ubiquitination (GO:0031396)

Organism: Homo sapiens
Source: Enrichr library GO Biological Process 2026
Set type: genes annotated to a Gene Ontology biological process
Resource: http://www.geneontology.org/

Genes (114):
- ADGRB1 (adhesion G protein-coupled receptor B1)
- AKT1 (AKT serine/threonine kinase 1)
- AMER1 (APC membrane recruitment protein 1)
- ANGPT1 (angiopoietin 1)
- AXIN1 (axin 1)
- BAG2 (BAG cochaperone 2)
- BAG5 (BAG cochaperone 5)
- BCL10 (BCL10 immune signaling adaptor)
- BEX1 (brain expressed X-linked 1)
- BEX2 (brain expressed X-linked 2)
- BEX3 (brain expressed X-linked 3)
- BEX4 (brain expressed X-linked 4)
- BIRC2 (baculoviral IAP repeat containing 2)
- BIRC3 (baculoviral IAP repeat containing 3)
- BIRC7 (baculoviral IAP repeat containing 7)
- CAMLG (calcium modulating ligand)
- CAV1 (caveolin 1)
- CDK1 (cyclin dependent kinase 1)
- CDK5RAP3 (CDK5 regulatory subunit associated protein 3)
- CENPS (centromere protein S)
- CENPX (centromere protein X)
- CEP78 (centrosomal protein 78)
- CHP1 (calcineurin like EF-hand protein 1)
- COMMD1 (copper metabolism domain containing 1)
- CRY1 (cryptochrome circadian regulator 1)
- CTNNB1 (catenin beta 1)
- CUL3 (cullin 3)
- DAXX (death domain associated protein)
- DCUN1D1 (defective in cullin neddylation 1 domain containing 1)
- DERL1 (derlin 1)
- DNAJA1 (DnaJ heat shock protein family (Hsp40) member A1)
- DNAJA3 (DnaJ heat shock protein family (Hsp40) member A3)
- DNAJB2 (DnaJ heat shock protein family (Hsp40) member B2)
- FAM107A (family with sequence similarity 107 member A)
- FANCI (FA complementation group I)
- FBXO33 (F-box protein 33)
- FBXO4 (F-box protein 4)
- FBXW7 (F-box and WD repeat domain containing 7)
- FOXF2 (forkhead box F2)
- GNL3L (G protein nucleolar 3 like)
- GSK3A (glycogen synthase kinase 3 alpha)
- GSK3B (glycogen synthase kinase 3 beta)
- GTPBP4 (GTP binding protein 4)
- HDAC3 (histone deacetylase 3)
- HDAC8 (histone deacetylase 8)
- HSP90AA1 (heat shock protein 90 alpha family class A member 1)
- HSP90AB1 (heat shock protein 90 alpha family class B member 1)
- HSPA1A (heat shock protein family A (Hsp70) member 1A)
- HSPA1B (heat shock protein family A (Hsp70) member 1B)
- HSPBP1 (HSPA (Hsp70) binding protein 1)
- HUWE1 (HECT, UBA and WWE domain containing E3 ubiquitin protein ligase 1)
- INAVA (innate immunity activator)
- ISG15 (ISG15 ubiquitin like modifier)
- IVNS1ABP (influenza virus NS1A binding protein)
- KDM1A (lysine demethylase 1A)
- KLHL40 (kelch like family member 40)
- LAPTM5 (lysosomal protein transmembrane 5)
- LRRK2 (leucine rich repeat kinase 2)
- MALT1 (MALT1 paracaspase)
- MINAR1 (membrane integral NOTCH2 associated receptor 1)
- MYCBP2 (MYC binding protein 2)
- N4BP1 (NEDD4 binding protein 1)
- NDFIP1 (Nedd4 family interacting protein 1)
- NDFIP2 (Nedd4 family interacting protein 2)
- NSMCE3 (NSE3 component of SMC5/6 complex)
- NXN (nucleoredoxin)
- OGT (O-linked N-acetylglucosamine (GlcNAc) transferase)
- PARK7 (Parkinsonism associated deglycase)
- PAXIP1 (PAX interacting protein 1)
- PER2 (period circadian regulator 2)
- PHF23 (PHD finger protein 23)
- PINK1 (PTEN induced kinase 1)
- PINX1 (PIN2 (TERF1) interacting telomerase inhibitor 1)
- PRICKLE1 (prickle planar cell polarity protein 1)
- PRKCG (protein kinase C gamma)
- PRKN (parkin RBR E3 ubiquitin protein ligase)
- PRMT3 (protein arginine methyltransferase 3)
- PSMD10 (proteasome 26S subunit, non-ATPase 10)
- PTTG1IP (PTTG1 interacting protein)
- RASSF1 (Ras association domain family member 1)
- RIPK2 (receptor interacting serine/threonine kinase 2)
- RPS3 (ribosomal protein S3)
- SASH1 (SAM and SH3 domain containing 1)
- SENP2 (SUMO specific peptidase 2)
- SEPTIN4 (septin 4)
- SH3RF2 (SH3 domain containing ring finger 2)
- SIRT7 (sirtuin 7)
- SPHK1 (sphingosine kinase 1)
- SPOPL (speckle type BTB/POZ protein like)
- SPRTN (SprT-like N-terminal domain)
- SPRY2 (sprouty RTK signaling antagonist 2)
- SQSTM1 (sequestosome 1)
- STUB1 (STIP1 homology and U-box containing protein 1)
- SVBP (small vasohibin binding protein)
- TBC1D7 (TBC1 domain family member 7)
- TGFBR1 (transforming growth factor beta receptor 1)
- TNFAIP3 (TNF alpha induced protein 3)
- TRAF6 (TNF receptor associated factor 6)
- TRIB3 (tribbles pseudokinase 3)
- TSPYL5 (TSPY like 5)
- U2AF2 (U2 small nuclear RNA auxiliary factor 2)
- UBB (ubiquitin B)
- UBE2D1 (ubiquitin conjugating enzyme E2 D1)
- UBE2L3 (ubiquitin conjugating enzyme E2 L3)
- UBE3A (ubiquitin protein ligase E3A)
- UBQLN1 (ubiquilin 1)
- UBXN1 (UBX domain protein 1)
- UFL1 (UFM1 specific ligase 1)
- USP4 (ubiquitin specific peptidase 4)
- VPS28 (VPS28 subunit of ESCRT-I)
- WASHC1 (WASH complex subunit 1)
- WFS1 (wolframin ER transmembrane glycoprotein)
- WNK1 (WNK lysine deficient protein kinase 1)
- XIAP (X-linked inhibitor of apoptosis)
